Organism: Sus scrofa
Source: Gene Ontology annotations
Aspect: biological process
Evidence codes: IBA biological aspect of ancestor; IEA electronic annotation

Genes annotated directly (3):
- MPC1 (mitochondrial pyruvate carrier 1): involved in, IEA; IBA
- MPC1L (mitochondrial pyruvate carrier 1 like): involved in, IEA; IBA
- MPC2 (mitochondrial pyruvate carrier 2): involved in, IEA; IBA

GO term: pyruvate import into mitochondria
The process in which pyruvate is transported from the cytosol into the mitochondrial matrix.
Identifier: GO:0006850
Parent terms: is a import into the mitochondrion; is a pyruvate transmembrane transport
